Disease: Cerebral Vasospasm
Species: Homo sapiens
Database: DisGeNET, all sources
UMLS: C0265110
Class: Disease or Syndrome

Score 0.3 or more (5):
- PLAT (plasminogen activator, tissue type)
- S100A1 (S100 calcium binding protein A1)
- S100A4 (S100 calcium binding protein A4)
- S100A6 (S100 calcium binding protein A6)
- S100B (S100 calcium binding protein B)

Score below 0.1, mostly text-mined (43):
- NOS3 (nitric oxide synthase 3)
- APOE (apolipoprotein E)
- EDN1 (endothelin 1)
- TNC (tenascin C)
- AGTR1 (angiotensin II receptor type 1)
- MAPK14 (mitogen-activated protein kinase 14)
- CSF2 (colony stimulating factor 2)
- HMGB1 (high mobility group box 1)
- HMOX1 (heme oxygenase 1)
- HP (haptoglobin)
- IL6 (interleukin 6)
- LAMC2 (laminin subunit gamma 2)
- ABO (ABO, alpha 1-3-N-acetylgalactosaminyltransferase and alpha 1-3-galactosyltransferase)
- ADM (adrenomedullin)
- CALCA (calcitonin related polypeptide alpha)
- CRP (C-reactive protein)
- EDNRA (endothelin receptor type A)
- EGFR (epidermal growth factor receptor)
- GJA1 (gap junction protein alpha 1)
- IL1A (interleukin 1 alpha)
- IL1B (interleukin 1 beta)
- MIF (macrophage migration inhibitory factor)
- MMP9 (matrix metallopeptidase 9)
- MNT (MAX network transcriptional repressor)
- NPY (neuropeptide Y)
- PKD2 (polycystin 2, transient receptor potential cation channel)
- PTGS1 (prostaglandin-endoperoxide synthase 1)
- RYR1 (ryanodine receptor 1)
- S100A12 (S100 calcium binding protein A12)
- ACSM3 (acyl-CoA synthetase medium chain family member 3)
- CCL2 (C-C motif chemokine ligand 2)
- STIM1 (stromal interaction molecule 1)
- TIMP1 (TIMP metallopeptidase inhibitor 1)
- TIMP3 (TIMP metallopeptidase inhibitor 3)
- TLR4 (toll like receptor 4)
- VEGFA (vascular endothelial growth factor A)
- S1PR4 (sphingosine-1-phosphate receptor 4)
- UTS2 (urotensin 2)
- EFEMP2 (EGF-like fibulin extracellular matrix protein 2)
- RXFP1 (relaxin family peptide receptor 1)
- RIOX1 (ribosomal oxygenase 1)
- RIOX2 (ribosomal oxygenase 2)
- OR10A4 (olfactory receptor family 10 subfamily A member 4)
